Transcription factor: FOXR1 (forkhead box R1)
Species: Homo sapiens
Database: ChEA3 tissue library, prostate
Content: genes co-expressed with the factor in samples of this tissue

Co-expressed genes (300):
RPL31P11, CTD-2319I12.3, RP11-816B4.1, NKX2-1, KIFC3, RP11-348H3.5, AC007326.9, SIGLEC21P, RPS26P30, TRIAP1P1, ARL14EPL, TAAR5, RP11-421B23.2, ADIPOR1P1, RP13-395E19.2, RP11-757O6.7, RP11-436P7.2, DEFB121, OR5M5P, CTD-2356P16.6, OTOS, AC004159.1, KRTAP10-6, RP11-1030E3.2, TOMM22P3,
RPL22P22, CARD18, RP11-3L10.3, PRR9, OR10P1, ACTR6P1, SS18L2P1, RPSAP71, MTND4LP12, OR7H1P, KRTDAP, BUD31P1, ECEL1P3, RP11-397G17.1, RP11-91I11.1, RP11-404J24.1, CUL1P1, RP11-453D21.1, CLUHP1, DAO, PSORS1C2, RP11-240G22.1, RPS26P55, FGFR3P6, KRTAP20-3,
AC016908.1, RP5-998G20.1, MTCO1P31, MYBL1, C10orf120, BRIX1P1, CTSLP6, MTCO3P28, RP11-399F4.1, CTC-360J11.5, SOCS5P3, RP11-420H19.3, RP11-23A22.1, YRDCP3, FAM25G, RP11-118H4.3, HMGN1P9, DSG1, MTCL1, GRAMD1B, RP11-168P6.2, CTD-2008O4.1, SPCS2P1, RPL7AP73, RP11-174C7.1,
OR10X1, RP11-158C21.3, ZNF736P11Y, OR4C2P, GSX2, RP4-663N10.2, COQ10BP2, CTD-2552B11.3, OR5D16, CTD-2651B20.4, RP11-498M14.1, KRTAP10-7, BARHL2, RP11-375N15.1, REXO1L8P, KRT27, SMPD4P2, OR11H1, RP11-159H3.1, ATP5PDP3, MSLNL, UTS2R, NNMT, RP11-184C23.4, GARIN5B,
CTD-2623H2.7, OR5D14, GRPEL2P3, RP11-414H17.2, RP11-14C10.2, NDUFA5P5, TEKTIP1, KIF18BP1, TXNP2, FGF4, PNMA2, GS1-466O4.3, NTF6G, ATP10A, AC009238.8, RP1-31B8.1, RP11-723C11.2, OR6T1, NKX2-8, BNIP3P19, CNTNAP1, PDE4A, TRBV7-1, CICP13, RP11-124D2.1,
KIR2DS2, NIFKP8, TNFSF9, CTC-327F10.1, MICAL3, SLC6A3, MELTF, AGGF1P7, RP11-558O12.1, RP11-215I16.1, C11orf86, UBDP1, COX6A1P3, CD70, RPL35AP18, CCN5, CT83, AC243790.1, RP11-21C4.4, TMX1, OSMR, CCDC63, RP11-435I10.3, RPS2P24, IL9,
LACTBL1, OR8I2, CTC-457E21.5, GLS, LELP1, RP11-745K9.2, RP11-81M19.3, OR2AM1P, CTD-2619J13.1, C19orf33, RP11-510I6.3, SPRR1B, RPS24P1, UCHL1, SPRR1A, CIR1P3, DUX4L19, IGKV1OR2-3, RP11-46D6.5, CH507-216K13.1, AC012075.1, RP11-583F24.5, EIF4A2P5, CDC37P1, WFDC9,
TMEM183AP1, AC096664.2, B4GALNT1, KIRREL2, RP11-178C3.8, FMNL1, RP11-272P10.3, AC011998.2, RP11-46P12.1, SNRPCP1, RPL7P20, IGHVIII-2-1, SMOX, C22orf31, IGFBPL1, KRTAP9-2, RP1-85D24.1, BCAT1, RP11-380N8.6, OR8J3, RP11-368P15.1, PPIAP27, SC22CB-1E7.1, OR2B3, MGAT2,
RP11-736N17.11, VN1R25P, FUT5, SPACA1, RP4-620E11.5, KIR3DS1, BARHL1, HEATR5A, RPS3AP32, FTLP13, RP3-407E4.2, VN1R69P, BPIFB3, RPL39P40, CCDC88A, YBX2P1, CTSLP1, TMEFF1, SLC6A6, OR8D4, CTD-2194F4.2, RP11-265D19.7, RSPH6A, LOXL2, BCAN,
LRIT2, RP11-19P22.7, TEX36, LHX1, RP11-204E4.4, XTBD1P3, KIR3DP1, IGKV2-14, PLEKHG4, IL27RA, CH17-262O2.1, AC006022.4, SBK3, KCNK15, C1QL2, TEX15, LGALS7, PTCHD3P3, VN1R6P, LY6G6C, ANKRD33B, CRIM1, RP11-813B8.1, PLPPR3, GALNT2,
VN1R90P, HMGA1P5, KRTAP1-4, ARHGAP5, FAM209A, CFL2, CRKL, RARRES2P2, AC004022.8, RP11-357E16.1, AC079767.3, RPL21P112, OR10G6, OR2B7P, MYO3A, ZIC1, CHRNB1, CALHM4, CTC-457E21.4, PSMA6, IQCF2, RP11-293F5.8, FBXO47, UBL5P2, KB-1410C5.4,
SKP1P3, AP000244.11, RP4-663N10.3, LAMA1, RP11-641A6.8, SNX6, TAF9P1, TAF9P2, AF213884.1, FAM177A1, RP11-463J7.3, RP11-1082I11.2, SHC1, DYNC1H1, RP11-151H2.1, OR6M2P, AF238380.8, YBEY, MMP17, MFF, RP4-555N2.4, DHCR7, MRPS17P9, GOLGA8T, FAM231B
